Set: post-embryonic animal organ development (GO:0048569)
Species: Caenorhabditis elegans
Database: WormEnrichr library GO Biological Process 2018
Set type: genes annotated to a Gene Ontology biological process

Genes (74):
- tut-1 (Cytoplasmic tRNA 2-thiolation protein 1)
- xpa-1 (XPA C-terminal domain-containing protein)
- ldb-1 (LIM domain-binding protein 1;LIM interaction domain-containing protein)
- chw-1 (CHp/Wrch Rho-like protein homolog)
- ten-1 (EGF-like domain-containing protein;Teneurin-1;Tox-GHH domain-containing protein)
- egl-26 (Egg-laying defective protein 26)
- cwn-2 (Protein Wnt-2)
- ras-1 (R-RAS related)
- gld-3 (Defective in germ line development protein 3)
- lin-44 (Abnormal cell lineage protein 44)
- xnp-1 (Transcriptional regulator ATRX homolog)
- bli-5 (Kunitz-type protein bli-5)
- sqv-3 (Xylosylprotein 4-beta-galactosyltransferase)
- mek-2 (Dual specificity mitogen-activated protein kinase kinase mek-2)
- rtcb-1 (RNA-splicing ligase RtcB homolog)
- sqv-2 (Beta-1,3-galactosyltransferase sqv-2)
- sup-17 (Disintegrin and metalloproteinase domain-containing protein 10 homolog)
- spas-1 (Spastin homolog)
- spd-3 (Spindle defective protein 3)
- lin-56 (Protein lin-56)
- vab-23 (C4H2-type domain-containing protein)
- sqv-5 (Chondroitin sulfate synthase sqv-5;Hexosyltransferase)
- unc-83 (KASH domain-containing protein;Nuclear migration protein unc-83)
- cutc-1 (Copper homeostasis protein cutC homolog)
- rbd-1 (RRM domain-containing protein)
- vab-8 (Kinesin-like protein vab-8)
- sqv-4 (UDP-glucose 6-dehydrogenase)
- lin-3 (EGF-like domain-containing protein;Protein lin-3)
- mep-1 (MOG interacting and ectopic P-granules protein 1)
- lin-26 (Transcription factor lin-26)
- sel-12 (Presenilin sel-12)
- lin-61 (Protein lin-61)
- lin-1 (ETS domain-containing protein)
- soc-2 (Leucine-rich repeat protein soc-2)
- mig-14 (Protein wntless homolog)
- nud-1 (Nuclear migration protein nudC)
- sqv-6 (Xylosyltransferase sqv-6;protein xylosyltransferase)
- dss-1 (putative 26S proteasome complex subunit dss-1)
- hlh-2 (Helix-loop-helix protein hlh-2)
- lin-15A (Protein lin-15A)
- par-1 (Serine/threonine-protein kinase par-1)
- egl-38 (Paired box protein 5 homolog)
- peb-1 (FLYWCH-type zinc finger-containing protein peb-1)
- sqv-1 (UDP-glucuronate decarboxylase)
- lin-25 (Protein lin-25)
- egl-13 (HMG box domain-containing protein;Transcription factor egl-13)
- lin-45 (Raf homolog serine/threonine-protein kinase)
- mpk-1 (Mitogen-activated protein kinase mpk-1)
- eff-1 (Protein kinase domain-containing protein)
- lin-31 (Protein lin-31)
- spd-2 (Spindle-defective protein 2)
- klf-3 (Kruppel-like factor 3)
- cogc-1 (Conserved oligomeric Golgi complex subunit 1)
- unc-101 (AP-1 complex subunit mu-1-I;MHD domain-containing protein)
- fos-1 (Transcription factor fos-1)
- ksr-2 (Kinase suppressor of Ras B)
- alg-1 (Protein argonaute-1)
- ncr-2 (NPC intracellular cholesterol transporter 1 homolog 2)
- smn-1 (Tudor domain-containing protein)
- apr-1 (Adenomatous polyposis coli protein;Adenomatous polyposis coli protein-related protein 1)
- hmg-1.2 (High mobility group protein 1.2)
- cpz-1 (Cathepsin Z-1)
- mig-10 (Abnormal cell migration protein 10)
- skp-1 (mammalian SKIP (Ski interacting protein) homolog)
- elpc-1 (Elongator complex protein 1)
- mup-2 (Troponin T)
- elpc-3 (Elongator complex protein 3)
- lin-12 (lin-12/Notch intracellular domain)
- sqv-8 (Galactosylgalactosylxylosylprotein 3-beta-glucuronosyltransferase sqv-8)
- osm-11 (Notch ligand osm-11)
- unc-84 (Nuclear migration and anchoring protein unc-84)
- sin-3 (Paired amphipathic helix protein sin-3)
- sqv-7 (UDP-sugar transporter sqv-7)
- mett-10 (U6 small nuclear RNA (adenine-(43)-N(6))-methyltransferase)
